# protein complex involved in cell adhesion

Organism: Danio rerio
Source: Gene Ontology annotations
Aspect: cellular component
Evidence codes: IBA biological aspect of ancestor

Any protein complex that is capable of carrying out some part of the process of cell adhesion to the cell matrix or to another cell.

Genes annotated directly (2):
- jam2b (junctional adhesion molecule 2b): part of, IBA
- jam3b (junctional adhesion molecule 3b): part of, IBA

Further genes annotated to more specific terms (22):
- itga1 (integrin subunit alpha 1)
- itga10 (integrin subunit alpha 10)
- itga11a (integrin subunit alpha 11a)
- itga11b (integrin subunit alpha 11b)
- itga2.2 (integrin subunit alpha 2, tandem duplicate 2)
- itga2.3 (integrin, alpha 2 (CD49B, alpha 2 subunit of VLA-2 receptor), tandem duplicate 3)
- itga3a (integrin subunit alpha 3a)
- itga4 (integrin subunit alpha 4)
- itga6a (integrin subunit alpha 6a)
- itga6l (integrin, alpha 6, like)
- itga7 (integrin subunit alpha 7)
- itga8 (integrin subunit alpha 8)
- itga9 (integrin subunit alpha 9)
- itgae.2 (integrin subunit alpha E, tandem duplicate 2)
- itgam.1 (integrin, alpha M (complement component 3 receptor 3 subunit), tandem duplicate 1)
- itgam.2 (integrin, alpha M (complement component 3 receptor 3 subunit), tandem duplicate 2)
- itgam.3 (integrin, alpha M (complement component 3 receptor 3 subunit), tandem duplicate 3)
- itgb1a (integrin subunit beta 1a)
- itgb2 (integrin subunit beta 2)
- itgb5 (integrin subunit beta 5)
- itgb6 (integrin subunit beta 6)
- zmp:0000001082 (zmp:0000001082)

Identifier: GO:0098636
Parent terms: is a protein-containing complex
Child terms with annotated genes: integrin complex (22)
